Organism: Arabidopsis thaliana
Source: Gene Ontology annotations
Aspect: biological process
Evidence codes: IBA biological aspect of ancestor; IEA electronic annotation; ISS sequence or structural similarity

Genes annotated directly (3):
- OVA9 (glutamine-tRNA ligase, putative / glutaminyl-tRNA synthetase, putative / GlnRS): acts upstream of or within, ISS PMID:16297076
- ERS (glutamate tRNA synthetase): acts upstream of or within, ISS PMID:16297076 | involved in, IEA; IBA
- AT5G26710 (Glutamyl/glutaminyl-tRNA synthetase, class Ic): involved in, IEA; IBA

GO term: glutamyl-tRNA aminoacylation
The process of coupling glutamate to glutamyl-tRNA, catalyzed by glutamyl-tRNA synthetase. The glutamyl-tRNA synthetase is a class-I synthetase. The activated amino acid is transferred to the 2'-OH group of a glutamic acid-accetping tRNA. The 2'-O-aminoacyl-tRNA will ultimately migrate to the 3' position via transesterification.
Identifier: GO:0006424
Parent terms: is a tRNA aminoacylation for protein translation
